Organism: Drosophila melanogaster
Source: FlyBase phenotype annotations (phenotypic class, or the anatomical structure affected)

Genes whose perturbation gives this phenotype (3):
- Dr (Drop): Dr<Δ68> PMID:9486795
- insc (inscuteable): insc<P49> PMID:9450926
- numb (numb): numb<unspecified> PMID:9739121; numb<3> PMID:9450926; numb<1> PMID:9450926; 2 more

Phenotype: muscle cell of abdominal 3 dorsal oblique muscle 1
Any muscle cell (FBbt:00005074) that is part of some abdominal 3 dorsal oblique muscle 1 (FBbt:00058555).
Identifier: FBbt:00000739
Synonyms: A3 DO1 cell
Parent terms: is a muscle cell of A1-7 dorsal oblique muscle 1; is a abdominal 3 dorsal oblique muscle cell; part of abdominal 3 dorsal oblique muscle 1
